Organism: Homo sapiens
Source: Harmonizome dataset DisGeNET Gene-Phenotype Associations
Set type: phenotype
Association: gene-phenotype associations curated from genetic association studies
Measurement: genetic association by data aggregation from genome-wide association and other genetic association studies

Genes (48):
PRKCD, ACADSB, MT-ND3, TSHB, PURA, CCL20, CNR1, CHRNB2, IL6, MT-ND2, HSF1, ABCA12, IL12B, ACADVL, CXCL10, BTNL2, MT-ND5, MT-ATP6, BCL2, TNF, TRH, MICOS13, P4HTM, FASLG, IL12A,
NCF1, HLA-DRB1, GNRH1, SLC25A20, TSPYL1, SCN9A, DBH, LHB, MT-ND6, ATP7A, HMGCL, MT-ND1, GCG, NOS2, SOD1, SCN10A, SCN11A, DGUOK, FAS, MT-ND4, ACADL, PAX8, MDM2

Gene set: Hypothermia, Natural
Link: https://www.disgenet.org/browser/0/1/0/C0020672
